pyruvate import into mitochondria
Caenorhabditis elegans, Gene Ontology annotations

The process in which pyruvate is transported from the cytosol into the mitochondrial matrix.

Identifier: GO:0006850
Parent terms: is a import into the mitochondrion; is a pyruvate transmembrane transport
Aspect: biological process
Evidence codes: IBA biological aspect of ancestor; IEA electronic annotation

Genes annotated directly (2):
- mpc-1 (putative mitochondrial pyruvate carrier 1): involved in, IEA; IBA
- mpc-2 (putative mitochondrial pyruvate carrier 2): involved in, IEA; IBA
